# histone H3K14ub reader activity

Organism: Xenopus laevis
Source: Gene Ontology annotations
Aspect: molecular function
Evidence codes: ISS sequence or structural similarity

A histone reader that recognizes a histone H3 ubiquitinated at lysine 14.

Genes annotated directly (3):
- dnmt1.L (DNA methyltransferase 1 L homeolog): enables, ISS
- dnmt1.S (DNA methyltransferase 1 S homeolog): enables, ISS
- suv39h1.L (suppressor of variegation 3-9 homolog 1 L homeolog): enables, ISS

Identifier: GO:0140258
Synonyms: H3-K14ub reader activity
Parent terms: is a histone H3 reader activity
